DrugBank Drug Targets
Organism: Homo sapiens
Source: Harmonizome
Sets of proteins targeted by drugs by manual literature curation

## (3R)-3-(FLUOROMETHYL)-7-(THIOMORPHOLIN-4-YLSULFONYL)-1,2,3,4-TETRAHYDROISOQUINOLINE
A thiomorpholine that has formula C14H19FN2O2S2. (Chemical Entities of Biological Interest Ontology, CHEBI_42359)
Genes: PNMT

## 9-CYCLOPENTYL-6-[2-(3-IMIDAZOL-1-YL-PROPOXY)-PHENYLAMINO]-9H-PURINE-2-CARBONITRILE
Genes: CTSK

## Darifenacin
Genes: CHRM1, CHRM2, CHRM3, CHRM4, CHRM5, CYP2D6

## KC706
Genes: MAPK11, MAPK12, MAPK13, MAPK14

## K201
Genes: ANXA5

## Magnesium salicylate
Genes: ALB, PTGS1, PTGS2

## Frovatriptan
Genes: HTR1B, HTR1D

## Piboserod
Genes: HTR4

## (5R,7R,8S,9S,10R)-7-(hydroxymethyl)-3-phenyl-1,6-dioxa-2-azaspiro[4.5]dec-2-ene-8,9,10-triol
Genes: PYGM

## EP-2104R
Genes: FGA

## IDN-6556
Genes: CASP1, CASP3, CASP7

## 2,5-dichloro-N-(3,5-dibromo-4-hydroxyphenyl)benzamide
Genes: TTR

## Udenafil
Genes: PDE5A

## Dnqx
Genes: GRIA2

## Travoprost
Genes: PTGFR

## Selegiline
Genes: CYP2A6, CYP2B6, CYP2E1, MAOA, MAOB

## FKB-001
An organofluorine compound that has formula C35H42F2N2O6. (Chemical Entities of Biological Interest Ontology, CHEBI_39485)
Genes: FKBP1A

## Bupranolol
Genes: ADRB1, ADRB2, ADRB3

## EPT1647
Genes: MC1R

## (S)-Wiskostatin
A 1-(3,6-dibromocarbazol-9-yl)-3-(dimethylamino)propan-2-ol that is the (S)-enantiomer of wiskostatin. (Chemical Entities of Biological Interest Ontology, CHEBI_78011)
Genes: WAS

## MB07811
Genes: THRB

## LGD-1550
Genes: JUN, RARA, RARB, RARG

## Trimethoprim
An aminopyrimidine antibiotic whose structure consists of pyrimidine 2,4-diamine and 1,2,3-trimethoxybenzene moieties linked by a methylene bridge. (Chemical Entities of Biological Interest Ontology, CHEBI_45924)
Genes: ABCB1, CYP2C8, CYP2C9, CYP3A4, DHFR, TYMS

## Bicifadine
Genes: DRD2, MAOB, SLC6A2, SLC6A4

## Cyclandelate
Genes: CACNA2D1, CES1

## 5-[1-(4-methoxyphenyl)-1H-benzimidazol-6-yl]-1,3,4-oxadiazole-2(3H)-thione
Genes: GSK3B

## Rescinnamine
Genes: ACE

## N-(4-CHLOROPHENYL)-1,2,3,4-TETRAHYDROISOQUINOLINE-7-SULFONAMIDE
Genes: PNMT

## CF-101
Genes: ADORA3

## Fexaramine
A biphenyl that has formula C32H36N2O3. (Chemical Entities of Biological Interest Ontology, CHEBI_80003)
Genes: NR1H4

